Organism: Drosophila melanogaster
Source: FlyEnrichr library GO Biological Process 2018
Set type: genes annotated to a Gene Ontology biological process

Genes (24):
- BicD (Bicaudal D)
- csul (capsuleen)
- cup (cup)
- Dhc64C (Dynein heavy chain 64C)
- egl (egalitarian)
- fs(1)K10 (female sterile (1) K10)
- Lis-1 (Lissencephaly-1)
- mael (maelstrom)
- mira (miranda)
- mus301 (mutagen-sensitive 301)
- okr (okra)
- orb (oo18 RNA-binding protein)
- PCID2 (PCI domain-containing protein 2)
- rump (rumpelstiltskin)
- spn-A (spindle A)
- spn-B (spindle B)
- spn-D (spindle D)
- spn-E (spindle E)
- spoon (spoonbill)
- sqd (squid)
- stau (staufen)
- tud (tudor)
- vas (vasa)
- wisp (wispy)

Gene set: intracellular mRNA localization (GO:0008298)
